Organism: Mus musculus
Source: MouseCyc, ConsensusPathDB

Genes (2):
Ogdh Acmsd

Pathway: 2-amino-3-carboxymuconate semialdehyde degradation to glutaryl-CoA
